Disease: mandibulofacial dysostosis, Guion-Almeida type
Species: Homo sapiens
Database: Rat Genome Database disease ontology annotations
Description: A syndrome characterized by progressive microcephaly, micrognathia, microtia, dysplastic ears, preauricular skin tags, speech delay, significant developmental delay, midface and malar hypoplasia.
Identifier: DOID:0080196
Synonyms: growth and mental retardation, mandibulofacial dysostosis, microcephaly, and cleft palate; mandibulofacial dysostosis-microcephaly syndrome; mandibulofacial dysostosis with microcephaly; MFDGA; MFDM; MFDM syndrome
Parent terms: is a autosomal dominant disease; is a intellectual disability; is a microcephaly; is a syndrome; is a Mandibulofacial Dysostosis
Evidence codes: IAGP association of genotype and phenotype

Genes annotated directly (1):
- EFTUD2 (elongation factor Tu GTP binding domain containing 2): IAGP from ClinVar; IAGP from OMIM; IAGP from ClinVar PMID:16199547; 10 more
